Prostate_Attar09_13genes
Homo sapiens, GeneSigDB

Supplemental Table 2: ANOVA variance

Tissue: Prostate
Study organism: Human
Platform: affy_U133A
Source paper: PMID 19654297, SuppTable21

Genes (9):
- PCNA (proliferating cell nuclear antigen)
- FKBP4 (FKBP prolyl isomerase 4)
- PPIA (peptidylprolyl isomerase A)
- IGFBP3 (insulin like growth factor binding protein 3)
- FKBP5 (FKBP prolyl isomerase 5)
- GAPDH (glyceraldehyde-3-phosphate dehydrogenase)
- PKP1 (plakophilin 1)
- AR (androgen receptor)
- ODC1 (ornithine decarboxylase 1)
